PSMG4
Homo sapiens, miEAA, NPInter mature

microRNAs (9):
- hsa-miR-373-3p
- hsa-miR-4251
- hsa-miR-412-3p
- hsa-miR-616-3p
- hsa-miR-323a-3p
- hsa-miR-588
- hsa-miR-1252-5p
- hsa-miR-93-3p
- hsa-miR-1253
